# fatty acid beta-oxidation

Organism: Gallus gallus
Source: Gene Ontology annotations
Aspect: biological process
Evidence codes: IBA biological aspect of ancestor; IEA electronic annotation; ISS sequence or structural similarity

A fatty acid oxidation process that results in the complete oxidation of a long-chain fatty acid. Fatty acid beta-oxidation begins with the addition of coenzyme A to a fatty acid, and occurs by successive cycles of reactions during each of which the fatty acid is shortened by a two-carbon fragment removed as acetyl coenzyme A; the cycle continues until only two or three carbons remain (as acetyl-CoA or propionyl-CoA respectively).

Genes annotated directly (2):
- HADHA (hydroxyacyl-CoA dehydrogenase/3-ketoacyl-CoA thiolase/enoyl-CoA hydratase (trifunctional protein), alpha subunit): involved in, IEA; IBA
- SCP2 (sterol carrier protein 2): involved in, ISS

Genes annotated directly: involved in, IBA; IEA (7):
- ECHS1 (enoyl-CoA hydratase, short chain 1)
- ACAA1 (acetyl-CoA acyltransferase 1)
- DECR1 (2,4-dienoyl-CoA reductase 1, mitochondrial)
- EHHADH (enoyl-CoA hydratase and 3-hydroxyacyl CoA dehydrogenase)
- ABCD2 (ATP binding cassette subfamily D member 2)
- HADH (hydroxyacyl-CoA dehydrogenase)
- CPT2 (carnitine palmitoyltransferase 2)

Genes annotated directly: involved in, IBA (6):
ABCD4 ACAA2 AUH ECHDC1 ECHDC2 ECI1

Genes annotated directly: involved in, IEA (6):
- ACOX1 (acyl-CoA oxidase 1)
- SLC25A17 (solute carrier family 25 member 17)
- ACOX3 (acyl-CoA oxidase 3, pristanoyl)
- LOC121108947 (medium-chain specific acyl-CoA dehydrogenase, mitochondrial)
- ACOX2 (acyl-CoA oxidase 2)
- ACAD11 (acyl-CoA dehydrogenase family member 11)

Further genes annotated to more specific terms (5):
A0A8V0XAT8, LOC420562, ACADL, A0A8V0Z9H7, GCDH

Identifier: GO:0006635
Parent terms: is a fatty acid catabolic process; is a fatty acid oxidation
Child terms with annotated genes: fatty acid beta-oxidation using acyl-CoA dehydrogenase (7); fatty acid beta-oxidation using acyl-CoA oxidase (4)
